Disease: aceruloplasminemia
Species: Rattus norvegicus
Database: Rat Genome Database disease ontology annotations
Description: An iron metabolism disease that has material basis in a mutation in the ceruloplasmin gene characterized by progressive neurodegeneration of the retina and basal ganglia and diabetes mellitus.
Identifier: DOID:0050711
Synonyms: CP-RELATED CONDITION; DEFICIENCY OF FERROXIDASE; familial apoceruloplasmin deficiency; hereditary hypoceruloplasminemia; NBIA10; neurodegeneration with brain iron accumulation-10
Parent terms: is a autosomal recessive disease; is a neurodegenerative disease; is a iron metabolism disease; is a inherited metabolic disorder
Evidence codes: ISO sequence orthology; ISS sequence or structural similarity

Genes annotated directly (2):
- Cp (ceruloplasmin): ISO from OMIM; ISO from ClinVar PMID:10997552; ISO from CTD PMID:12572680; 1 more
- Slc40a1 (solute carrier family 40 member 1): ISO from CTD PMID:20655381
